Organism: Homo sapiens
Source: Enrichr library Orphanet Augmented 2021
Set type: genes associated with a disease
Resource: http://www.orphadata.org/

Genes (101):
- ADRM1 (ADRM1 26S proteasome ubiquitin receptor)
- ALKBH7 (alkB homolog 7, RNA demethylase)
- ANAPC11 (anaphase promoting complex subunit 11)
- APRT (adenine phosphoribosyltransferase)
- ARL6IP4 (ARF like GTPase 6 interacting protein 4)
- AURKAIP1 (aurora kinase A interacting protein 1)
- CDK2AP2 (cyclin dependent kinase 2 associated protein 2)
- CIAO2B (cytosolic iron-sulfur assembly component 2B)
- CISD3 (CDGSH iron sulfur domain 3)
- CLPP (caseinolytic mitochondrial matrix peptidase proteolytic subunit)
- COMTD1 (catechol-O-methyltransferase domain containing 1)
- COPE (coat protein complex I subunit epsilon)
- COX8A (cytochrome c oxidase subunit 8A)
- CYC1 (cytochrome c1)
- DCXR (dicarbonyl and L-xylulose reductase)
- DDT (D-dopachrome tautomerase)
- DGCR6L (DiGeorge syndrome critical region gene 6 like)
- DNPH1 (2'-deoxynucleoside 5'-phosphate N-hydrolase 1)
- DPM3 (dolichyl-phosphate mannosyltransferase subunit 3, regulatory)
- ECH1 (enoyl-CoA hydratase 1)
- ECHS1 (enoyl-CoA hydratase, short chain 1)
- ECI1 (enoyl-CoA delta isomerase 1)
- ECSIT (ECSIT signaling integrator)
- EDF1 (endothelial differentiation related factor 1)
- ELOB (elongin B)
- ENDOG (endonuclease G)
- FAM174C (family with sequence similarity 174 member C)
- FBXL15 (F-box and leucine rich repeat protein 15)
- GALK1 (galactokinase 1)
- GPAA1 (glycosylphosphatidylinositol anchor attachment 1)
- GPS1 (G protein pathway suppressor 1)
- GPX4 (glutathione peroxidase 4)
- HINT2 (histidine triad nucleotide binding protein 2)
- HSD17B10 (hydroxysteroid 17-beta dehydrogenase 10)
- HSPBP1 (HSPA (Hsp70) binding protein 1)
- ISOC2 (isochorismatase domain containing 2)
- LAGE3 (L antigen family member 3)
- LAMTOR2 (late endosomal/lysosomal adaptor, MAPK and MTOR activator 2)
- MDH2 (malate dehydrogenase 2)
- METTL26 (methyltransferase like 26)
- MIF (macrophage migration inhibitory factor)
- MLST8 (MTOR associated protein MLST8)
- MRPL12 (mitochondrial ribosomal protein L12)
- MRPL2 (mitochondrial ribosomal protein L2)
- MRPL28 (mitochondrial ribosomal protein L28)
- MRPL38 (mitochondrial ribosomal protein L38)
- MRPL4 (mitochondrial ribosomal protein L4)
- MRPL41 (mitochondrial ribosomal protein L41)
- MRPL43 (mitochondrial ribosomal protein L43)
- MRPL54 (mitochondrial ribosomal protein L54)
- MRPL55 (mitochondrial ribosomal protein L55)
- MRPS2 (mitochondrial ribosomal protein S2)
- MRPS26 (mitochondrial ribosomal protein S26)
- MRPS34 (mitochondrial ribosomal protein S34)
- MZT2B (mitotic spindle organizing protein 2B)
- NAXE (NAD(P)HX epimerase)
- NDUFA11 (NADH:ubiquinone oxidoreductase subunit A11)
- NDUFA13 (NADH:ubiquinone oxidoreductase subunit A13)
- NDUFB10 (NADH:ubiquinone oxidoreductase subunit B10)
- NDUFB11 (NADH:ubiquinone oxidoreductase subunit B11)
- NDUFB7 (NADH:ubiquinone oxidoreductase subunit B7)
- NDUFS3 (NADH:ubiquinone oxidoreductase core subunit S3)
- NDUFS8 (NADH:ubiquinone oxidoreductase core subunit S8)
- NDUFV1 (NADH:ubiquinone oxidoreductase core subunit V1)
- NME3 (NME/NM23 nucleoside diphosphate kinase 3)
- NOC4L (nucleolar complex associated 4 homolog)
- NUBP2 (NUBP iron-sulfur cluster assembly factor 2, cytosolic)
- NUDT16L1 (nudix hydrolase 16 like 1)
- NUDT8 (nudix hydrolase 8)
- PAM16 (presequence translocase associated motor 16)
- PAXX (PAXX non-homologous end joining factor)
- PCYT2 (phosphate cytidylyltransferase 2, ethanolamine)
- PEMT (phosphatidylethanolamine N-methyltransferase)
- PHPT1 (phosphohistidine phosphatase 1)
- POLDIP2 (DNA polymerase delta interacting protein 2)
- POLR2I (RNA polymerase II subunit I)
- POP7 (POP7 ribonuclease P/MRP subunit)
- PQBP1 (polyglutamine binding protein 1)
- PRADC1 (protease associated domain containing 1)
- PREB (prolactin regulatory element binding)
- RBM42 (RNA binding motif protein 42)
- ROMO1 (reactive oxygen species modulator 1)
- RPP25L (ribonuclease P/MRP subunit p25 like)
- RPS15 (ribosomal protein S15)
- SLC25A1 (solute carrier family 25 member 1)
- SLC25A11 (solute carrier family 25 member 11)
- SLC33A2 (solute carrier family 33 member 2)
- SSNA1 (SS nuclear autoantigen 1)
- STRA13
- THAP7 (THAP domain containing 7)
- TIMM13 (translocase of inner mitochondrial membrane 13)
- TMEM141 (transmembrane protein 141)
- TMEM147 (transmembrane protein 147)
- TMEM161A (transmembrane protein 161A)
- TMEM205 (transmembrane protein 205)
- TUFM (Tu translation elongation factor, mitochondrial)
- TXN2 (thioredoxin 2)
- UQCRC1 (ubiquinol-cytochrome c reductase core protein 1)
- WDR18 (WD repeat domain 18)
- YIF1A (Yip1 interacting factor homolog A, membrane trafficking protein)
- ZNF593 (zinc finger protein 593)

Gene set: Pentosuria ORPHA:2843
